Compound: NIFEDIPINE
Species: Homo sapiens
Database: DGIdb

Targets (55):
- ABCB1 (ATP binding cassette subfamily B member 1): NCI
- ADRA1A (adrenoceptor alpha 1A): PharmGKB
- ALDH1A1 (aldehyde dehydrogenase 1 family member A1): DTC
- APBA1 (amyloid beta precursor protein binding family A member 1): DTC
- AR (androgen receptor): DTC
- ATAD5 (ATPase family AAA domain containing 5): DTC
- ATXN2 (ataxin 2): DTC
- BAZ2B (bromodomain adjacent to zinc finger domain 2B): DTC
- CACNA1B (calcium voltage-gated channel subunit alpha1 B): DTC
- CACNA1C (calcium voltage-gated channel subunit alpha1 C): blocker; ChEMBL
- CACNA1D (calcium voltage-gated channel subunit alpha1 D): blocker, inhibitor; ChEMBL, GuideToPharmacology
- CACNA1F (calcium voltage-gated channel subunit alpha1 F): blocker, inhibitor; ChEMBL, GuideToPharmacology
- CACNA1S (calcium voltage-gated channel subunit alpha1 S): blocker; ChEMBL
- CACNA2D1 (calcium voltage-gated channel auxiliary subunit alpha2delta 1): TEND, TdgClinicalTrial
- CAMK2B (calcium/calmodulin dependent protein kinase II beta): NCI
- CBX1 (chromobox 1): DTC
- CCND1 (cyclin D1): NCI
- CYP1A2 (cytochrome P450 family 1 subfamily A member 2): DTC
- CYP2C19 (cytochrome P450 family 2 subfamily C member 19): DTC
- CYP2C9 (cytochrome P450 family 2 subfamily C member 9): DTC
- CYP2D6 (cytochrome P450 family 2 subfamily D member 6 (gene/pseudogene)): DTC
- CYP3A4 (cytochrome P450 family 3 subfamily A member 4): DTC, NCI
- CYP3A5 (cytochrome P450 family 3 subfamily A member 5): PharmGKB
- DRD1 (dopamine receptor D1): DTC
- EHMT2 (euchromatic histone lysine methyltransferase 2): DTC
- ELANE (elastase, neutrophil expressed): NCI
- GFAP (glial fibrillary acidic protein): NCI
- GLRA1 (glycine receptor alpha 1): inhibitor; GuideToPharmacology
- GLRA3 (glycine receptor alpha 3): inhibitor; GuideToPharmacology
- GLRB (glycine receptor beta): inhibitor; GuideToPharmacology
- GMNN (geminin DNA replication inhibitor): DTC
- GRP (gastrin releasing peptide): NCI
- HIF1A (hypoxia inducible factor 1 subunit alpha): DTC
- HPGD (15-hydroxyprostaglandin dehydrogenase): DTC
- HSD17B10 (hydroxysteroid 17-beta dehydrogenase 10): DTC
- HSPA4 (heat shock protein family A (Hsp70) member 4): NCI
- KCNA5 (potassium voltage-gated channel subfamily A member 5): blocker; GuideToPharmacology
- KDM4E (lysine demethylase 4E): DTC
- MAPK1 (mitogen-activated protein kinase 1): DTC
- MAPT (microtubule associated protein tau): DTC
- MMP9 (matrix metallopeptidase 9): PharmGKB
- MPHOSPH8 (M-phase phosphoprotein 8): DTC
- MYO9B (myosin IXB): NCI
- NFE2L2 (NFE2 like bZIP transcription factor 2): DTC
- NFKB1 (nuclear factor kappa B subunit 1): DTC
- NOS1AP (nitric oxide synthase 1 adaptor protein): PharmGKB
- NR1I2 (nuclear receptor subfamily 1 group I member 2): agonist; GuideToPharmacology, PharmGKB
- NR3C1 (nuclear receptor subfamily 3 group C member 1): DTC
- NTS (neurotensin): NCI
- RGS4 (regulator of G protein signaling 4): DTC
- RORC (RAR related orphan receptor C): DTC
- SLC14A2 (solute carrier family 14 member 2): PharmGKB
- SOAT1 (sterol O-acyltransferase 1): NCI
- TRPM3 (transient receptor potential cation channel subfamily M member 3): activator; GuideToPharmacology
- VDR (vitamin D receptor): DTC
